Organism: Homo sapiens
Source: Enrichr library HMDB Metabolites
Set type: enzymes and proteins linked to a metabolite
Resource: http://www.hmdb.ca/downloads

Genes (18):
- ALKBH2 (alkB homolog 2, alpha-ketoglutarate dependent dioxygenase)
- ALKBH3 (alkB homolog 3, alpha-ketoglutarate dependent dioxygenase)
- BCKDHA (branched chain keto acid dehydrogenase E1 subunit alpha)
- BCKDHB (branched chain keto acid dehydrogenase E1 subunit beta)
- BCKDK (branched chain keto acid dehydrogenase kinase)
- CTH (cystathionine gamma-lyase)
- LDHAL6A (lactate dehydrogenase A like 6A)
- LDHAL6B (lactate dehydrogenase A like 6B)
- LDHB (lactate dehydrogenase B)
- LDHC (lactate dehydrogenase C)
- OGDH (oxoglutarate dehydrogenase)
- OGDHL (oxoglutarate dehydrogenase L)
- OXGR1 (oxoglutarate receptor 1)
- PDHA1 (pyruvate dehydrogenase E1 subunit alpha 1)
- PDHA2 (pyruvate dehydrogenase E1 subunit alpha 2)
- PDHB (pyruvate dehydrogenase E1 subunit beta)
- TMLHE (trimethyllysine hydroxylase, epsilon)
- UROC1 (urocanate hydratase 1)

Gene set: 2-Ketobutyric acid (HMDB00005)
